cardiac chamber formation
Homo sapiens, miEAA, miRPathDB GO Biological process mature

microRNAs (4):
hsa-miR-139-3p hsa-miR-7844-5p hsa-miR-363-3p hsa-miR-212-3p
